Organism: Homo sapiens
Source: Harmonizome dataset Pathway Commons Protein-Protein Interactions
Set type: interacting protein
Association: protein-protein associations from low-throughput or high-throughput protein-protein interaction data
Measurement: association by data aggregation

Genes (1):
CD200

Set: CD200R1
CD200 receptor 1. This gene encodes a receptor for the OX-2 membrane glycoprotein. Both the receptor and substrate are cell surface glycoproteins containing two immunoglobulin-like domains. This receptor is restricted to the surfaces of myeloid lineage cells and the receptor-substrate interaction may function as a myeloid downregulatory signal. Mouse studies of a related gene suggest that this interaction may control myeloid function in a tissue-specific manner. Alternative splicing of this gene results in multiple transcript variants. [provided by RefSeq, Jul 2008] (NCBI Entrez Gene Database, 131450)
Link: http://www.ncbi.nlm.nih.gov/gene/131450
